Organism: Homo sapiens
Source: MSigDB C2, Enrichment Map gene sets

Genes (11):
ACE2, AGTR1, AGTR2, CMA1, COL4A1, COL4A2, COL4A3, COL4A4, COL4A5, COL4A6, REN

Pathway: BIOCARTA_ACE2_PATHWAY
